Organism: Mus musculus
Source: Enrichr library MGI Mammalian Phenotype 2017
Set type: genes associated with a phenotype

Genes (9):
Tead4 Eomes Rybp Birc5 Sall4 Cdx2 Senp2 Fzr1 Dnm1l

Gene list: MP:0001714 absent trophoblast giant cells
